Organism: Homo sapiens
Source: ChEA3 tissue library, muscle
Content: genes co-expressed with the factor in samples of this tissue

Co-expressed genes (300):
KLK2, CRISP3, LRRC26, FOXA1, C1orf116, GRXCR2, TRGV9, CWH43, NKX3-1, ACP3, KCNQ3, KLK3, KLK4, AMACR, RP11-810H18.1, TRPM8, CTD-2126E3.5, COL23A1, HOXB13, GJB1, SERPINI1, C9orf152, TESC, SHOX2, PNCK,
SLC45A3, ALDOC, GNG7, STK35, CACNA1G, OVOL2, RASSF5, CALN1, EDN2, GJA5, ADCY5, RP1-169I5.4, RNF207, PRR36, DEGS2, SFTPA2, TPD52, VSNL1, USH1C, ZNF385B, KLHL3, OR2H2, SLC44A4, CDK19, SCGB2A1,
MCCC2, KCNQ2, MARK2, CFAP77, TRGC1, CDK18, ST14, EPN3, C1QL1, GATA2, MBOAT1, TRGC2, MAN1C1, KCNIP2, SCARB1, TMEM200C, HIP1R, ADCY6, HSFY4P, KCNQ1, MATCAP1, PMEPA1, AR, OPCML, KRABD3,
RAP1GAP, STRCP1, AGR2, LPCAT4, RAPGEFL1, MT3, PRAC1, BMP7, MNMIP1, TMEM176A, LRRC4B, ADAM23, GOLGA8A, PLEKHA7, PI4KAP1, SRMS, PHF21B, RAB19, RP11-34P13.15, RAP1GAP2, ATG9B, C4A, AKAP8L, FGF11, LMTK1,
VEGFA, OR4M1, MTHFR, CTD-2233C11.3, ADAM11, MYBPHL, SLC25A29, CACNA2D2, SPNS3, TMEM45B, SEMA4G, C11orf87, WSB1, RP5-877J2.1, MICAL3, PPP1R13L, ADAMTS8, SFRP5, IGSF9, EMC10, CREB3L4, IHH, KIAA0319, PLCB2, KCNA5,
PIP5K1B, ADGRL1, SEMA4B, RP11-392E22.9, TMPRSS2, CAMK1G, NTNG2, ITLN1, IGFBP2, HRH2, RNF43, RP11-5A19.5, EHF, RRAD, GNAO1, ENO2, GABBR1, TMEM176B, PDE9A, TMEM65, ESRP1, BRSK2, AMD1, OSBPL2, RP11-206L10.2,
CPNE5, GAL3ST3, C14orf180, TULP3P1, EFNB3, LRFN2, BSPRY, EPCAM, PPP1R1B, CBLC, NRTN, PRIMA1, HCN4, B4GALNT3, RHPN1, CLDN3, CDC42BPG, HID1, JPH3, BCAM, GALNT3, LCN12, TMEM74B, CASKIN1, CYP4F33P,
GRHL2, MST1, VSTM2L, RP11-5P18.10, PFKP, FAM110C, MYT1, CTD-2224J9.8, RAB26, JMJD7-PLA2G4B, ARHGAP33, RASSF7, RTN4RL1, MADD, INTS3, OR6K4P, RIMS3, AC114755.3, SRCIN1, ANKRD63, CLDN8, RAB20, AJM1, PLXNB3, SYT13,
A2M, PPFIA4, KCNH2, CTNND2, RP11-403B2.10, TRMU, FAM219B, RTN3, LHX3, MAN1A2P1, RASGRP1, CRISP2, DHRS13, MAL2, FXYD6, CAMSAP3, EGLN3, COL7A1, LOC102723475, HAND2, IL17RB, ADGRB2, GJA3, OBSL1, MAT1A,
SAPCD2, ARHGAP31, ELF3, SEPTIN5, PDYN, B3GNT7, LMNTD2, ATP1B2, OR2L6P, MT-ND5, NECAB2, REC114, GABRB3, SLIT1, TSPOAP1, OR4D9, FZD1, CABIN1, MTSS1, CORIN, TSPAN18, LCNL1, PYGO2, SLC29A1, MTUS2,
PPP1R3E, CYCSP17, GPRIN2, INSYN1, ZMIZ2, PPP2R2C, TRPM4, PLEKHH1, FBXL7, KLF2P1, ANKRD18A, SSPOP, TNNT2, ASPG, WSCD2, KIF1A, PPP1R3G, SLC22A17, AK4, NCAM1, GRIN1, TESMIN, PDE6B, TBC1D3K, AIFM3,
GPR160, CAPN10, ZNF664, KLHL25, HSDL1, TBC1D3L, SYN1, TSPAN1, BNIP3, TBX5, MPP3, NALF2, ZFP36L1, SREBF2, RP11-1084J3.3, YJEFN3, LRRC31, MPP2, GRAMD4, RIMKLA, MYZAP, GSE1, RBBP8NL, RP11-566K19.5, AC019185.2

Transcription factor: SPDEF (SAM pointed domain containing ETS transcription factor)
